Organism: Homo sapiens
Source: ChEA3 tissue library, other lower GI
Content: genes co-expressed with the factor in samples of this tissue

Co-expressed genes (300):
LASP1, POM121, GNB1, BRPF3, NDST1, SRCAP, PIGS, RAPGEF1, MFN2, ZC3H7B, TTYH3, RAVER1, LARP1, MAML1, JADE2, ABR, PI4KA, KMT2D, SF3A1, PRAG1, NCSTN, ACTG1, DAB2IP, DAG1, SKI,
PIEZO1, CMIP, PABPC1, TRAF3, TSNARE1, ARHGAP35, SNRNP200, ATXN2L, TNS3, SNX33, ARHGEF11, DVL3, LRP5, HDGF, ADD1, MYO18A, AGRN, WDR1, RAI1, ARID1A, SH3BP4, REPIN1, VEGFA, TMEM164, STK35,
SUSD6, TRIM8, TGOLN2, CAMK2N1, PRPF8, ABL1, MAU2, SUPT6H, SLC45A3, ADGRB2, PTTG1IP, SPTAN1, PLEC, MTSS2, ILRUN, HCFC1, PTPRF, AMOTL2, SENP3, SSTR3, PCNX3, CEP170B, BCL9L, PRRC2B, DENND1A,
SIPA1L3, CRACD, MINK1, CTDSP2, SEC24C, SFXN3, PIK3C2B, NYAP1, MYRF, RAB7A, MEGF8, NOMO1, ZMIZ1, SYNPO, STAT5B, CYTH3, RAB5B, TNS1, AGPAT3, ACLY, GRK5, HNRNPUL2-BSCL2, QRICH1, MYH9, ALDH18A1,
POM121C, CHTF8, UBE2Q1, TNRC18, DAZAP2, ZNF687, ANKH, MEIS3P2, ITM2C, MYO1D, TM9SF4, PRRC2A, SMG7, BRD1, ANKRD52, FYCO1, NEO1, MTX1LP, EPB41L1, HNRNPL, KHSRP, ACTN1, MEF2D, LAMP1, STAU1,
LDB1, DDB1, SLC22A23, COPA, VASP, CALCOCO1, KLF13, PVR, ZDHHC3, IGF2R, RIPK1, AL034550.1, TCAF1P1, FAM168B, MARCHF8, ACSS1, GCN1, DHX38, EIF4G1, SBF1, ALKBH5, PFN1, DOT1L, ZCCHC14, DCAF7,
TPRG1L, MAPKAPK2, PLAGL2, MLLT1, GRIK4, CAVIN1, LRP1, CSRP1, VCL, RP11-958N24.1, KDM5C, HIRA, RNF44, EEF2, SETD1B, GANAB, TRAPPC14, STK40, BAHCC1, DLST, NACC2, MGAT4B, FBRS, PDXK, ATRN,
ZFAND3, ARHGEF18, KIF3B, PYGO2, CERK, TLN1, CHMP4B, LRP10, TMBIM6, TRRAP, ZER1, BCL2L2, DIDO1, FLII, MGAT5, AMDHD2, CDX2, SRC, EHBP1L1, ANKS6, ZNF384, PPIF, ERBB2, CORO1C, AFAP1,
USP19, NHSL3, RUSF1, RHOA, ARAP1, YBX1, CNOT12, NOL4L, RBM15B, BCL7B, SDF4, ARCN1, SMCR8, SRF, MADD, MICAL2, RXRA, TRIM14, PHRF1, CRKL, SLC9A3, ARF3, ACTN4, SAP130, IL22RA1,
FOXP4, SLC39A5, SREBF2, ARHGAP23, OGDH, GRB2, MAN2B1, PPP2R5D, OPTN, PIK3R2, ACVR1B, CAP1, PLEKHG6, GATA6, NPTN, FHL1, HMGA1, WWP2, NDRG1, CDHR5, UBN1, RIN3, FZD7, TOM1L2, ADAM19,
EMILIN1, SH2B2, ZNF592, DHCR7, NHSL1, ZBTB4, NCS1, SMAD7, ARHGEF10L, THRA, TMEM94, IP6K1, CYFIP2, ACO1, MVB12B, MAST2, EIF2AK1, NECTIN1, FBRSL1, PTK2B, CTNNA1, SCRN1, CNNM4, TRPC4AP, IGSF9B,
CASC3, TFE3, CDC42EP5, ST14, AKAP1, CEBPA, PBXIP1, MSN, RIPPLY1, TEX2, ZNRF2P1, TENT4A, FOXF1, WBP1L, CALM3, CYP2S1, ZNF646, NCOR2, AGPAT1, ITPR3, DOK4, COL4A2, RP11-45M22.4, AMN, EXT2

Transcription factor: ELF4 (E74 like ETS transcription factor 4)
